abnormal mRNA splicing, via spliceosome
Schizosaccharomyces pombe, PomBase single-locus phenotype annotations

A cellular process phenotype in which mRNA splicing via the spliceosome is abnormal.

Identifier: FYPO:0000189
Synonyms: abnormal mRNA splicing, via spliceosome during vegetative growth; abnormal nuclear mRNA splicing, via spliceosome
Parent terms: is a abnormal RNA splicing, via spliceosome
Child terms with annotated genes: decreased mRNA splicing, via spliceosome (63); increased mRNA splicing, via spliceosome (2); abolished mRNA splicing, via spliceosome (5)

Genes whose perturbation gives this phenotype (5):
- prp1 (U4/U6-U5 snRNP complex subunit Prp1): prp1-127 (unknown, Not assayed or wild type, gel electrophoresis) PMID:2034223; prp1-116 (unknown, Not assayed or wild type, gel electrophoresis) PMID:2034223
- prp4 (serine/threonine protein kinase Prp4): prp4-73 (amino_acid_mutation, Not assayed or wild type, gel electrophoresis) PMID:2034223
- rbm10 (RNA-binding protein): rbm10delta (deletion, transcript expression level) PMID:33468217
- saf5 (protein saf5): saf5delta (deletion, quantitative PCR) PMID:22681890
- spt5 (DSIF transcription elongation factor complex subunit Spt5): spt5-degron (fusion_or_chimera, Knockdown, transcript expression level) PMID:28366642

Further genes annotated to more specific terms (61):
cwf15, dre4, rna14, smn1, cwf12, prp5, gem8, pac1, gih35, dsk1, rtf2, wdr83, spo14, bmc1, rps2201, cwf19, swc5, rrp6, prp10, prp11, aar2, slu7, crp79, prp17, prp12,
sde2, pwi1, mnh1, cwf2, cay1, prp3, nrl1, swr1, prp31, snu4, cdc2, tls1, hub1, ctr1, cwf11, prp2, wbp4, uap2, tom70, prp16, saf1, cyp1, cwf10, snu1, SPOM_SPAC30D11.14C,
uaf2, bpb1, prp22, SPOM_SPAC1705.02, red1, mpn1, gpl1, cdc28, cdc5, mtl1, pht1
